Pathway: LDL remodeling
Species: Rattus norvegicus
Database: Reactome, Enrichment Map gene sets
Identifier: R-RNO-8964041.1
Note: members projected from human orthologs

Genes (2):
- Mttp (microsomal triglyceride transfer protein)
- P4hb (prolyl 4-hydroxylase subunit beta)
